GO term: negative regulation of intralumenal vesicle formation
Species: Mus musculus
Database: Gene Ontology annotations
Description: Any process that stops, prevents or reduces the frequency, rate or extent of intralumenal vesicle formation.
Identifier: GO:1905366
Synonyms: down regulation of endosome membrane budding; down regulation of intralumenal vesicle formation; down-regulation of endosome membrane budding; down-regulation of intralumenal vesicle formation; downregulation of endosome membrane budding; downregulation of intralumenal vesicle formation
Parent terms: is a negative regulation of transport; is a negative regulation of endosome organization; is a regulation of intralumenal vesicle formation
Regulates: negatively regulates intralumenal vesicle formation
Aspect: biological process
Evidence codes: IEA electronic annotation; ISO sequence orthology

Genes annotated directly (1):
- Prkn (parkin RBR E3 ubiquitin protein ligase): involved in, IEA; ISO
